Organism: Canis lupus familiaris
Source: Gene Ontology annotations
Aspect: biological process
Evidence codes: IBA biological aspect of ancestor; IEA electronic annotation

Genes annotated directly (1):
- DNAJC11 (DnaJ heat shock protein family (Hsp40) member C11): involved in, IBA; IEA

Genes annotated directly: involved in, IEA; IBA (9):
LOC119870656, A0A8I3MKK5, A0A8I3N3U1, A0A8I3RX57, LOC102152929, APOOL, A0A8I3NRQ5, A0A8I3PWE7, A0A8I3MVR8

Genes annotated directly: involved in, IEA (4):
IMMT LETM1 MICOS13 UQCC3

GO term: cristae formation
The assembly of cristae, the inwards folds of the inner mitochondrial membrane.
Identifier: GO:0042407
Parent terms: is a inner mitochondrial membrane organization
